Organism: Mus musculus
Source: Gene Ontology annotations
Aspect: biological process
Evidence codes: IBA biological aspect of ancestor; IEA electronic annotation; IMP mutant phenotype; ISO sequence orthology; ISS sequence or structural similarity

Genes annotated directly (5):
- Aoc2: involved in, IEA; IBA
- Aoc3: involved in, IEA; ISS; IBA; ISO
- Cyp1a1 (cytochrome P450, family 1, subfamily a, polypeptide 1): acts upstream of or within, IMP PMID:17052995
- Inmt (indolethylamine N-methyltransferase): involved in, ISS; IEA; ISO
- Vcam1 (vascular cell adhesion molecule 1): involved in, ISO

Genes annotated directly: involved in, IEA (4):
Aoc1 Aoc1l1 Aoc1l2 Aoc1l3

Further genes annotated to more specific terms (73):
Agtr1a, Agtr2, Aldh2, Alpl, Amd1, Amd2, Atp7a, Azin1, Azin2, Chka, Comt, Crhr2, Cyp2d22, Dao, Dbh, Ddc, Dhps, Dmgdh, Drd2, Ednra, Epas1, Gata3, Gch1, Gde1, Gnat2,
Gpr37, Grin2a, Hand2, Hdc, Hnmt, Hprt1, Insm1, Kl, Ldc1, Ly6e, Maoa, Maob, Mdga1, Mecp2, Myo5a, Ndufs4, Npr1, Nr4a2, Oaz1, Oaz2, Oaz3, Odc1, Paox, Pnmt, Prg3,
Prkn, Psg18, Rnf180, Rtl4, Sardh, Sat1, Sat2, Satl1, Slc1a1, Slc6a3, Slitrk1, Smox, Sms, Snca, Sncaip, Sncb, Spr, Srm, Sult1a1, Tgfb2, Th, Tomt, Trh

GO term: amine metabolic process
The chemical reactions and pathways involving any organic compound that is weakly basic in character and contains an amino or a substituted amino group. Amines are called primary, secondary, or tertiary according to whether one, two, or three carbon atoms are attached to the nitrogen atom.
Identifier: GO:0009308
Synonyms: amine metabolism; cellular amine metabolic process
Parent terms: is a metabolic process
Child terms with annotated genes: biogenic amine metabolic process (71); ethanolamine metabolic process (3); amine biosynthetic process (33); amine catabolic process (15); cytokinin metabolic process (1)
